Relations of Homo sapiens FBXO22 in MSigDB transcription factor motif sets, through Pathway Commons

FBXO22 has its expression controlled by ELK1; ETV7; GABPA; GABPB1; GABPB2.